Disease: Reticulocyte count (procedure)
Species: Homo sapiens
Database: DisGeNET, all sources
UMLS: C0206161
Class: Laboratory Procedure

Score 0.1 to 0.3 (234):
AANAT, ABO, ACLY, ADCY3, AP1B1, AP2B1, ANGPT1, ANK1, APOE, ATP5F1B, ATR, BCL2, BMP7, BNIP3L, CA1, CAV1, CBL, CCND3, CDH1, CUX1, CYP27A1, DNASE2, DNMT1, ARID3A, EGF,
EPRS1, FOXO3, FLNB, GCKR, GMPR, HBM, HBZP1, HFE, HK1, HLA-A, HLA-B, HLA-C, HLA-DRB1, HLA-L, HMGCL, HSPA4, FOXK2, ITGA1, ITGA4, KEL, LAMA3, MYO1D, MYO9B, NFKBIL1, NOTCH4,
PCBD1, PKLR, PLCB3, PLS1, PRKCE, PSMB5, PTPRN, RAP1GAP, RHCE, RREB1, ATXN1, ATXN2, SLC4A1, SLC22A4, SP1, SPTA1, SPTB, DENND2B, NEK4, STRN, TFR2, TFRC, THRB, TNS1, TRPS1,
UBE2L3, AIMP2, NPRL3, TAF15, GFI1B, H2BC4, STX7, ATRN, PLPP3, DYNLL1, IRS2, RIOK3, SPHK1, ZPR1, HERC1, BSN, USP10, S1PR2, DZIP3, USP34, EIF4A3, PIEZO1, SNX17, TMCC2, RNF10,
USP3, BCL2L11, SH2B3, ABCB6, PPIF, TRIM10, RCL1, DLEU1, IKZF1, TESK2, SEMA4D, ANP32B, CELF1, TSBP1, CD226, PTGES3, HBS1L, IQGAP2, SEPTIN9, C11orf58, METAP2, BAZ1A, TMC6, COBLL1, SBNO2,
NT5C2, MAST1, SWAP70, MAST2, RGL1, RCOR1, VPS13A, TMEM131L, ATP11A, PATZ1, CD2AP, FLRT1, TRIM58, PNKD, KANK2, WIPI2, ERAL1, NDOR1, BZW2, MACROD1, HOOK2, EHD3, ARHGEF3, GP6, SLC25A37,
BCL11A, FGFRL1, PELO, ZFAND6, SMOX, RHOF, ARL15, OTUD4, CNNM2, TENT5C, INO80D, KLHL11, GPALPP1, DNAJA4, SLC30A10, RBM38, SOX6, PRTFDC1, PITHD1, SLC45A4, RIMKLB, PLEKHA4, THADA, TMBIM1, TNS3,
FNDC3B, RMND5A, NT5DC2, CCDC92, ODAD4, TLN2, FERMT3, ASCC2, USP48, HDGFL2, SLC22A16, R3HDM4, MIDEAS, SPECC1, RMI2, SPPL3, EMID1, PPP1R21, NCOA7, NOL4L, ARHGAP42, TMEM120B, TMC8, ARK2N, GCSAML,
ZFPM1, TMPRSS6, UBXN2A, DNAH10, DLEU7, MARCHF8, TMEM72-AS1, JMJD1C, CCDC162P, KANSL1, NEK8, LINC00877, KLHL10, SLFN14, SMIM1, MFSD2B, HCG18, HCG17, EIF2AK4, MIR4435-2HG, MIR3936HG, PLIN4, PPP5D1P, GMDS-DT, BORCS7-ASMT,
LINC01993, CTXND2, C5orf67, TSBP1-AS1, LINC01752, PIK3IP1-DT, OSMR-DT, LINC01222, LINC01221
